# Increased level of platelet-activating factor

Organism: Homo sapiens
Source: Human Phenotype Ontology gene annotations

Genes with this phenotype in their diseases (1):
- PLA2G7 (phospholipase A2 group VII): platelet-activating factor acetylhydrolase deficiency (OMIM:614278)

Identifier: HP:0040178
Synonyms: Increased level of PAF
Parent terms: is a Abnormal level of platelet-activating factor
